# Serinc3

Organism: Mus musculus
Source: miEAA, miRTarBase mature

microRNAs (3):
mmu-miR-340-5p mmu-miR-15a-5p mmu-miR-26a-5p
